Relations of Homo sapiens CCR6 in curated interaction databases, through Pathway Commons

CCR6 interacts with ABCB1 (BioGRID) [PMID 33961781]; ALG10 (BioGRID) [PMID 33961781]; ALG3 (BioGRID) [PMID 33961781]; ANKRD13A (BioGRID) [PMID 33961781]; ATP12A (BioGRID) [PMID 33961781]; ATP13A1 (BioGRID) [PMID 33961781]; ATP13A3 (BioGRID) [PMID 33961781]; ATP2A3 (BioGRID) [PMID 33961781]; ATP2B2 (BioGRID) [PMID 33961781]; ATP2B4 (BioGRID) [PMID 33961781]; ATP2C1 (BioGRID) [PMID 33961781]; ATP5PB (BioGRID) [PMID 33961781]; ATP8B2 (BioGRID) [PMID 33961781]; ATP9A (BioGRID) [PMID 33961781]; CCL20 (DIP/BioGRID/HPRD) [PMID 9169459, 9223454, 10488147, 10498628]; CERS5 (BioGRID) [PMID 33961781]; CERS6 (BioGRID) [PMID 33961781]; CHPT1 (BioGRID) [PMID 33961781]; CLPTM1 (BioGRID) [PMID 33961781]; DAD1 (BioGRID) [PMID 33961781]; DEFB1 (HPRD) [PMID 12149255]; DEFB103A (HPRD) [PMID 11714836]; DEFB103B (HPRD) [PMID 11714836]; DEFB4A (HPRD) [PMID 11714836]; DEFB4B (HPRD) [PMID 11714836].
CCR6 interacts with DERL2 (BioGRID) [PMID 33961781]; DOLK (BioGRID) [PMID 33961781]; DYM (BioGRID) [PMID 33961781]; ELOVL4 (BioGRID) [PMID 33961781]; ERAP1 (BioGRID) [PMID 33961781]; ERMP1 (BioGRID) [PMID 33961781]; FIRRM (BioGRID) [PMID 33961781]; FITM2 (BioGRID) [PMID 33961781]; FUT8 (BioGRID) [PMID 33961781]; GOLGA5 (BioGRID) [PMID 33961781]; GPR89A (BioGRID) [PMID 33961781]; GPR89B (BioGRID) [PMID 33961781]; HADHB (BioGRID) [PMID 33961781]; HM13 (BioGRID) [PMID 33961781]; HMGCR (BioGRID) [PMID 33961781]; IPO11 (BioGRID) [PMID 33961781]; ITPR2 (BioGRID) [PMID 33961781]; ITPR3 (BioGRID) [PMID 33961781]; KIAA2013 (BioGRID) [PMID 33961781]; LCLAT1 (BioGRID) [PMID 33961781]; LMBR1 (BioGRID) [PMID 33961781]; LMBRD2 (BioGRID) [PMID 33961781]; LPCAT3 (BioGRID) [PMID 33961781]; MCOLN1 (BioGRID) [PMID 33961781]; MCOLN3 (BioGRID) [PMID 33961781].
CCR6 interacts with MFSD5 (BioGRID) [PMID 33961781]; MFSD8 (BioGRID) [PMID 33961781]; MRS2 (BioGRID) [PMID 33961781]; MT-CYB (BioGRID) [PMID 33961781]; MT-ND4 (BioGRID) [PMID 33961781]; NDUFB3 (BioGRID) [PMID 33961781]; PIGG (BioGRID) [PMID 33961781]; PIGN (BioGRID) [PMID 33961781]; PODXL (BioGRID) [PMID 33961781]; POMT2 (BioGRID) [PMID 33961781]; PTDSS2 (BioGRID) [PMID 33961781]; QSOX1 (IntAct/BioGRID) [PMID 28298427]; RER1 (BioGRID) [PMID 33961781]; RINT1 (BioGRID) [PMID 33961781]; RMND1 (BioGRID) [PMID 33961781]; RNF170 (BioGRID) [PMID 33961781]; RRAGB (BioGRID) [PMID 33961781]; RRAGC (BioGRID) [PMID 33961781]; SACM1L (BioGRID) [PMID 33961781]; SERINC1 (BioGRID) [PMID 33961781]; SLC19A2 (BioGRID) [PMID 33961781]; SLC29A1 (BioGRID) [PMID 33961781]; SLC30A5 (BioGRID) [PMID 33961781]; SLC39A10 (BioGRID) [PMID 33961781]; SLC4A2 (BioGRID) [PMID 33961781].
CCR6 interacts with SLC9A1 (BioGRID) [PMID 33961781]; SPPL2B (BioGRID) [PMID 33961781]; SPPL3 (BioGRID) [PMID 33961781]; TMCO1 (BioGRID) [PMID 33961781]; TMEM161B (BioGRID) [PMID 33961781]; TMEM184B (BioGRID) [PMID 33961781]; TMEM63A (BioGRID) [PMID 33961781]; TMEM87A (BioGRID) [PMID 33961781]; TSPAN15 (BioGRID) [PMID 33961781]; TSPAN3 (BioGRID) [PMID 33961781]; TTYH3 (BioGRID) [PMID 33961781]; TVP23C (BioGRID) [PMID 33961781]; YIF1B (BioGRID) [PMID 33961781]; YIPF3 (BioGRID) [PMID 33961781]; ZDHHC13 (BioGRID) [PMID 33961781].